abdominal dorsal multidendritic neuron ddaF
Drosophila melanogaster, Alliance of Genome Resources curated wild-type expression

Larval ddaF neuron with its soma in an abdominal segment. It does not persist into the adult stage (Shimono et al., 2009).

Identifier: FBbt:00006025
Parent terms: is a larval dorsal multidendritic neuron ddaF; is a abdominal dorsal multidendritic neuron

Genes expressed here (2):
- dar1 (dendritic arbor reduction 1): (embryonic stage 13, immunohistochemistry) PMID:21368042
- nompC (no mechanoreceptor potential C): (third instar larval stage, in situ reporter) PMID:21931740
